Transcription factor: ZNF577 (zinc finger protein 577)
Species: Homo sapiens
Database: ChEA3 tissue library, muscle
Content: genes co-expressed with the factor in samples of this tissue

Co-expressed genes (300):
N4BP2L2, BRD10, AKAP9, ANKRD12, ZNF780B, TCP11L2, RALGAPA1, UBN2, ELF2, KANSL1L, ZBTB20, CEP350, ZNF782, MED13, ANKAR, USF3, MBNL1, MLH3, VPS13A, ASH1L, CARF, CCDC66, RIF1, CLK4, ZC3H6,
VPS13C, SPPL2A, FBXW7, ZNF33A, TUT4, DPH6, NHLRC2, HSPBAP1, NAA16, TDRD3, DMD, LNPEP, HOOK3, PCMTD1, ELK4, BICRAL, SNX13, ATG2B, ROCK2, CDKAL1, RC3H1, ICE2, EPC1, BRWD1, KRIT1,
BLTP1, PHC3, ZNF248, USP54, PCDHGB8P, ABCA5, ZNF573, MBNL2, PIAS2, KMT2C, WDR7, INO80D, PCM1, USP15, ZNF280D, NUDT13, PYGO1, RP11-213G2.3, JAK2, CNOT4, ZNF594, GPATCH2L, ATP8A2P2, CEP85L, CH17-472G23.4,
CLASP1, SMAD4, TOGARAM1, RORA, ZNF236, RP11-274B21.1, PTPN4, BCLAF3, BAZ2B, ZFX, UBR2, CHD9, PCDHGB9P, HECTD1, ARHGAP10, HELZ, NFIA, MTPAP, PCDHGA8, ATG14, ZNF510, SPG11, RFX7, NAA25, MYO9A,
FNIP1, SENP6, IKZF2, TMEM14EP, NEK10, VPS13D, MAP3K2, ESR1, PURA, ZNF721, ZNF441, TAS2R30, KLHL24, UBE3A, CENPC, RP11-1023L17.1, ZNF407, TRIP11, MORC3, DOP1A, RICTOR, MDM4, METTL25, HIPK3, HERC1,
GCFC2, CEP95, GIGYF2, CPLANE1, SP4, TTC21B, DDI2, B3GALNT2, USP24, SOX6, PRKAA2, CTD-2540L5.9, CSPP1, ZNF91, ATXN7, APC, VEZT, VPS8, USP47, DYRK1A, ZNF546, ERBIN, ANKRD36, PUS10, YTHDC2,
TATDN2P3, DENND2C, ZNF44, KIF1B, REV1, ZNF568, ZBTB44, CLIP1, SAR1B, CARINH, RTTN, ADAM20, USP34, RNPC3, PTPRQ, CCDC39, LRRC37A2, GREB1L, BKGD, FBXL4, RP11-18B3.2, MBD5, ATOSA, CNST, ZNF17,
PEX13, CWF19L2, ZNF680, HCFC2, VCPIP1, MLANA, CENATAC, ZNF790, SLC60A2, PDE7A, SETD2, RAB21, NR1D2, ETFBKMT, AFF1, MDN1, THAP6, ATF7IP, CACUL1, KCNJ2, ATP8A1, ATAD2B, MIGA1, ARL17B, RBM41,
PPM1A, SALL4P7, USP25, RALGAPA2, XRN1, CRYBG3, CLASP2, MKLN1, ZNF507, LRIG2, RP11-271C24.3, SYNE1, COL4A3, FILIP1L, UNC13B, TAS2R18P, SSH2, RAB11FIP1P1, SCAPER, GOLGA4, MED13L, TSPYL6, DIAPH2, KCNRG, AMY2B,
ZNF283, BEST3, APLF, PCDHGA6, ZNF808, BIRC6, NRDE2, PCF11, HYCC2, DPP8, USO1, CMYA5, KRR1, NEB, RP11-568K15.1, PKD2L2, RMND5A, VWA8, MFSD1P1, DCUN1D1, ZNF776, STX17, TAS2R64P, CPED1, PEX1,
HERC2P9, RP11-2J18.1, CDKL3, ZNF234, FAM185A, ABCC9, KANSL1, SMG1P5, RP11-259P15.4, MTR, FBXL20, MIA2, GANC, GABPB2, ACOX1, ABCA10, TULP4, RP11-9J18.1, GPR18, SPAG9, ST7L, USP45, LNPK, NFIB, NR3C2,
MPV17L, ZBTB25, TNKS2, KIAA1217, ANKRD26, ANO5, ITGAD, FGD4, KPNA4, SCAF8, SHPRH, SEPSECS, SRMP2, ZNF652, FGGY, TTN, ARHGEF12, LCOR, ZCCHC4, PTPDC1, RP11-162G10.1, ZNF606, AC006994.1, ATXN1, POLK
